microRNA set: GO0021794 thalamus development
Species: Homo sapiens
Database: miEAA, miRWalk GO mature

microRNAs (18):
hsa-miR-361-5p, hsa-miR-16-5p, hsa-miR-218-5p, hsa-miR-335-5p, hsa-miR-940, hsa-miR-99b-5p, hsa-miR-192-5p, hsa-miR-221-3p, hsa-miR-7-5p, hsa-miR-628-3p, hsa-miR-106b-5p, hsa-miR-484, hsa-miR-30a-5p, hsa-miR-92a-3p, hsa-miR-130b-3p, hsa-miR-26a-5p, hsa-miR-215-5p, hsa-miR-148a-3p
